Organism: Homo sapiens
Source: Rat Genome Database disease ontology annotations
Evidence codes: IMP mutant phenotype; ISO sequence orthology

Genes annotated directly (3):
- AGER (advanced glycosylation end-product specific receptor): ISO PMID:18208974
- SRSF6 (serine and arginine rich splicing factor 6): IMP PMID:24440982
- STAT3 (signal transducer and activator of transcription 3): ISO PMID:23870655

Disease: Epidermal Hyperplasia
An increase in the number of cells in the epidermis without tumor formation.
Identifier: DOID:9006285
Parent terms: is a Hyperplasia
